SEC13
Saccharomyces cerevisiae, YeastEnrichr library PPI Hubs BioGRID 2018

Set type: interaction partners of the named gene

Genes (105):
ADH1, AKR1, ATG27, ATG9, BET1, BFR1, BRE5, CDC48, COY1, CSE4, DID2, DID4, EFM1, EMP24, EMP47, ENT3, ERO1, ERP1, ERV25, ERV41, ERV46, ESA1, FKS1, GIN4, GOS1,
HSP104, HSP82, IML1, MCK1, MLP1, MLP2, MTC5, NAB2, NEO1, NPR2, NPR3, NUP116, NUP120, NUP133, NUP145, NUP157, NUP84, NUP85, OST1, PEP1, PEP12, PIL1, PMR1, PRM8, PUF2,
RCR2, RHO1, RPC82, RPL16A, RPN11, RTC1, SAC3, SAR1, SBP1, SEA4, SEC1, SEC13, SEC16, SEC17, SEC21, SEC22, SEC23, SEC24, SEC31, SEC4, SEH1, SFB2, SFT1, SFT2, SHR3,
SLF1, SNF7, SPB4, SPO20, SRO9, SSB2, SSM4, SSO1, SSP120, STV1, SVP26, TEF1, TLG1, TMA46, TVP38, UBC, UBP10, UBP3, VPS1, VPS17, VPS21, VTI1, YCK1, YIP1, YIP3,
YPT1, YPT31, YPT52, YPT7, YTH1
